Transcription factor: AIL7 (AT5G65510)
Species: Arabidopsis thaliana
Database: AGRIS AtRegNet

DAP-seq targets, PMID 27203113 (698):
AT1G36510, AT5G28180, AT2G16410, AT3G58560, KUP9, AT2G44830, AT5G02990, ASE2, AT3G30230, AT2G10910, RALFL17, AT5G28870, AT5G02460, AT1G48280, AT2G46995, CESA6, AT3G44180, PLDALPHA2, BIM2, AT2G13380, AT4G06696, TT2, MAM1, MUG5, AT2G12770,
SBP3, AT3G59052, AT4G02910, AT3G51090, AT2G04300, AT3G42476, TOM1, AR791, AT2G01023, AT1G11930, AT3G30456, AT2G04180, AT3G28790, AT3G23660, AT2G06110, AT5G33806, CDC48C, AT1G35960, AGL21, AT2G02670, AT1G20400, AT1G09870, AT2G34120, AT5G26270, AT3G15980,
TOPP8, AT1G71870, UCN, SADHU7-1, AT5G03020, RLP26, AT1G58310, AT4G05095, AT4G04165, ALA3, LpxD2, AT1G40113, PIE1, AT3G42065, CRK39, AT1G36360, AT4G06692, AT4G38120, SULA, AT5G05600, AT4G02055, AT5G38870, AT3G43940, AT1G37210, AT4G08890,
AT3G33293, EDA9, LCD, AT2G05914, AT2G02630, AT2G13895, AT2G36815, AT2G47680, AT3G59020, AT4G35263, AT4G28780, KCS16, AT1G64560, AT5G39770, SLY2, AT3G29760, AT3G22430, AT2G11820, OLEO3, AT4G04407, AT3G43835, AT5G25430, AT5G30276, AT2G16670, AT1G42070,
AT1G21350, BPC7, AT2G29820, SYP23, AT5G32520, AT1G07728, AT3G15740, AT4G06608, AT3G20920, AT2G10270, AT4G16150, AT1G22490, AT3G61678, AT4G10320, RPA70C, AT3G29781, GSTF2, PAO3, AT4G36140, ZFP10, AT1G73120, AT5G13250, RRS1, AT1G42960, AT5G57610,
AT2G10330, LOX1, AT5G19480, AT5G28190, AT3G42233, AT4G25250, VFB1, HMA4, AT1G32040, AT4G09100, AT4G04000, AT5G47490, UPL4, AT3G28915, LAS, GMII, AT5G15690, AT3G43574, AT1G54280, AT2G07811, AT2G19200, AT1G71200, AT5G29380, AT3G30220, AT4G21660,
AT5G60710, AT3G54000, AT3G45275, AT4G05553, AT5G55770, AT1G55650, AT5G33380, CRK31, AT3G24740, GGT1, AT3G44325, AT3G42434, AT5G30942, PAP26, AT2G24945, AT5G28545, AT2G12910, HMG2, AT5G51340, AT1G19380, AT1G05150, AT2G12460, AT5G49840, AT3G42220, RFNR1,
AT1G29951, PGM, SDH2-2, AT3G52620, AT5G17070, NRPA1, AT1G21730, AT1G35617, AT1G21630, LSM1A, CKL2, AT4G03923, TSK, AT5G35860, TAT3, AT5G58160, AT5G40605, QUA3, TPP2, AT1G76270, AT1G63660, PTAC3, MIR396a, ADL6, NET1A,
GSTU19, AT3G42806, AT5G28260, AT1G43781, AT2G05830, AT5G37010, AT5G28920, AT2G07791, AT3G42380, AT2G14030, AT4G10613, GSTT2, AT3G31810, OBE1, NADK2, AT1G01180, AT3G45500, AT4G06609, UBC36, AT3G57980, MAPKKK5, AT5G03250, AT2G20330, MCT2, AT1G48090,
SHS1, MOS4, AT2G12920, SADHU7-2, AT4G31170, AT1G10490, AT5G11760, MAP65-5, AT2G08986, PRP40A, AT3G30240, VND7, PLDALPHA3, AT3G19780, AT2G03200, ARF6, GLE1, MIR862, AT2G13720, AT1G33910, AT5G49435, AT2G03010, TCP11, AT1G70900, AT2G03460,
AT3G43580, FUT10, AT3G30711, AT3G30705, AT2G10340, AT1G68430, AT4G39320, AT2G06400, AT5G31821, EIN4, AT3G30320, AT2G13300, AT5G41755, AT3G29080, WRKY30, AT5G35918, AT1G72950, AT3G44850, AT4G08120, GGP1, emb2184, AT3G44780, AT1G35614, AT3G33009, AT4G10650,
EMB2788, FBA5, AT4G03876, AT3G42200, AT5G22080, AT1G45140, AT2G21840, AT4G37570, AT1G34750, AT1G30920, AT3G43128, AT3G32360, AT5G34828, ALDH10A8, AT3G33172, AT5G27889, AT4G09760, AT5G29562, AT1G06100, AT4G06642, AT1G75400, AT4G08956, ATU2AF65A, AT4G11790, AT3G45775,
KCO6, AT2G13690, AT2G05518, AT2G12880, AT3G26040, AT1G13145, AT5G33251, PEX11D, AT2G48060, AT2G06910, AT3G31320, LCR40, AT3G14170, AT1G43624, AT5G45030, CPK18, AT5G01080, AT1G42350, SYN3, AT3G41979, AT3G62640, AT2G36485, UTR2, AT2G11080, AT4G06589,
AT3G21475, AT3G09915, ALY1, AT1G36950, AT1G07450, AGY1, AT1G47915, SBE2.1, AT3G52320, PLAT2, AT2G15380, AT2G03933, AT1G32360, SR45a, MYB3R-4, AT3G43291, AT4G07920, AT3G44030, AT3G42727, AT3G32290, AT2G42955, AT5G35923, DiT1, PEX10, AT4G19240,
AGO6, AT1G18550, AT1G13200, AT5G34849, AT2G07365, AT3G42430, AT3G48710, DOF2.4, PUM7, AT2G25830, ACO3, AT2G10965, AT3G58950, TOR, ARF18, AT4G15770, TPR10, AT5G27230, UVH3, AT2G10950, DGL, PCS2, ICL, AT4G06668, AT1G35420,
AT1G47980, AT2G25590, TRS120, AT3G43302, CHR11, AT5G35640, AT1G52320, AT3G50030, CHR17, AT4G13540, AT3G06665, AT4G22960, AT3G45446, AT4G06700, AT5G31804, AT1G61575, AT1G14430, AT2G07420, AT4G16870, AT2G28360, AT1G55760, PGN, AT4G08096, CLE4, AT1G36420,
AT4G06547, AT3G32383, AT2G07704, AT5G46645, AT5G34790, AT2G41225, IKU2, MEF18, AT5G02350, AT4G03770, BAM1, RSW3, AT3G04780, AT1G30680, OEP37, QRT3, AT3G06770, AT5G65900, AT5G32540, AT3G28923, AT3G11385, AT2G34010, AT1G79570, AT4G03873, AT4G05632,
BXL2, AT1G29952, AT1G50140, AT1G40470, SPL, AT1G53060, AT5G49260, AT5G46260, AT1G27330, AO, AT1G43250, AT3G23470, AT4G29450, TUB3, AT3G42660, AT5G34871, AT4G06535, AT5G29580, AT4G20840, AT2G45530, KAK, AT5G35118, AT3G13690, AT2G11010, AT2G28770,
AT2G06290, AT1G36763, AT5G64220, AT2G07880, AT3G26742, RPM1, AT1G58055, AT3G42060, ALATS, AT3G03790, AT4G03912, AT4G04155, AT4G13968, AT1G33670, AT5G29030, AT2G10820, AT3G30710, ABCG21, KAC2, AT2G27610, AT1G22730, PKT3, SDP1, CORI3, AT1G33610,
AT4G06603, AT2G06845, AT3G33058, LACS7, APL, AT3G42057, AT5G28700, AT3G33205, AT1G33290, LCR29, AT1G21960, AT1G64450, AT4G07795, AT1G56300, AT5G45095, EC1.1, AT1G72940, AT1G46552, AT3G57790, AT2G05567, AT1G23300, AT1G19290, AT2G15730, AT5G51630, AT2G04280,
FAB1B, AT1G51175, EXO70H8, PPa2, AT4G15420, AT2G15830, AT2G42150, AT2G45670, EMB2765, AT1G42525, AT5G02340, AT5G01870, AT2G11930, AT1G48230, AT5G47030, INO80, ACX2, AT4G08790, AT1G18180, AT5G51055, MEI1, AT4G03830, AT3G30843, AT5G49960, AT4G34760,
AT4G05583, AT5G30852, AT3G44700, RHS6, AT3G54400, AT5G46450, AT4G04150, ATL43, AT2G17000, EMB1691, ABCI15, AT4G08072, AT5G22550, AT1G67670, AT3G48770, AT1G02600, AT1G35630, AT1G75160, AT1G53430, AT2G10931, AT4G07742, AT2G14245, AT2G43480, AT5G36900, AT5G66675,
AT4G39750, AT5G04310, AT5G35348, GYRA, AT4G19870, AT1G50180, AT4G25510, FD3, AT5G14495, AT2G04060, AT4G24630, AT4G04550, AT2G41360, AAE2, AT5G20260, AT1G66300, RAP2.7, AT4G34265, AT4G16024, AT5G49120, AT1G65070, AT1G77610, AT4G13150, AT3G32465, AT1G63820,
AT3G29830, VLN4, AT5G32600, WRKY28, ARF1, AT2G06540, AT2G05120, AT5G28720, AT2G06180, AT4G36945, NOL, MEE57, AT3G46810, AT5G03430, AT2G45870, WIT2, NRPC1, AT3G58630, AT2G47780, ROPGEF13, AT5G02330, AT1G30784, AT4G07945, SK21, AT3G04700,
AT5G29020, AT1G47970, AT4G22170, ORC5, AT3G32914, AT4G16470, AT5G22490, ZW18, AT2G07788, AT2G14760, AT4G11375, NIA2, PEX11E, AT4G07666, AT5G29635, AT4G34920, AT2G17920, AT1G46696, RFC2, AT1G43180, MIR868, AT2G24830, AT2G01031, AT1G35461, UPL1,
AT5G51500, AT4G08868, AT1G78470, AT4G20700, AT5G34882, AT1G01230, AT5G54040, AT5G60070, AT3G43310, AT4G01210, SDG21, ABCB1, NRT1.1, AT5G23520, AT4G08375, AT1G58235, AT4G15890, AT4G27380, AT1G35990, AT1G33850, AT3G27270, HA2, AT5G10340, AT3G43833, AT2G24060,
AT3G26445, PRP4, IAA15, AT2G19650, AT4G14905, AT1G75370, AT3G49668, AT2G02550, ADS1, AT1G07760, AT3G29036, PUM11, RPA1A, AT4G08593, AT1G51120, AT2G11940, AT5G46310, XBAT33, CALS5, AT1G50880, AT5G50500, AT2G14692, AT5G43415, AT3G10200, AT2G19230,
AT2G10300, GHR1, AT3G31630, AT2G19940, AT2G06830, NAC060, RLT2, AT3G33055, AT3G42837, AT1G27050, AT1G17410, AT1G33900, AT3G32160, AT3G61827, AT2G31920, SADHU8-1, RLP38, AT2G28690, AT4G15740, AT5G35935, AT1G62095, AT3G41768, AT1G16630
